# actin filament

Organism: Homo sapiens
Source: Harmonizome dataset COMPARTMENTS Text-mining Protein Localization Evidence Scores
Set type: cellular component
Association: protein-cellular component associations from automated text-mining of biomedical literature
Measurement: association by text-mining

A filamentous structure formed of a two-stranded helical polymer of the protein actin and associated proteins. Actin filaments are a major component of the contractile apparatus of skeletal muscle and the microfilaments of the cytoskeleton of eukaryotic cells. The filaments, comprising polymerized globular actin molecules, appear as flexible structures with a diameter of 5-9 nm. They are organized into a variety of linear bundles, two-dimensional networks, and three dimensional gels. In the cytoskeleton they are most highly concentrated in the cortex of the cell just beneath the plasma membrane. (Gene Ontology, GO_0005884)

Genes (745):
TPM1, GSN, VCL, PFN1, PFN4, PFN2, FMN1, CDC42, RAC1, RAC3, CALM2, CALM3, CALM1, EZR, CTTN, FSCN1, MYO5A, CALD1, FN1, VASP, MSN, RDX, PXN, AKT1, WAS,
SRC, DNM2, ACTG1, PLS1, MYLK, TJP1, NEXN, MYO6, CDH1, DNAH8, FLNA, ACTB, LIMK1, DBN1, TMOD4, FSCN3, FSCN2, ACTA1, MARCKS, ACTN4, TMOD1, OCLN, TMSB4X, NEB, ACTR2,
DNASE1, CDH5, EPB41, CFL1, DIAPH3, SSH1, RAC2, MYO1A, TTN, ZYX, SCIN, IQGAP1, CFL2, SLC25A16, ALB, DMD, CDH2, DSTN, TUBA1A, WASL, WDR1, PAK1, ACTN1, PLEK, MGAM,
ESPN, INS, CD44, MYL12A, TNS1, VAV1, SEBOX, ICAM1, SRF, ACTN2, FLNB, UTRN, EPS8, MYO1B, BAIAP2, NGF, PKN1, TPM3, PLS3, CTNNB1, GC, DAAM1, ANLN, MYO1C, MYO10,
FLNC, CARMIL1, AFDN, ANXA2, SVIL, ARPC3, PPP1R9B, WASHC1, MPG, WASH7P, SWAP70, WASH6P, CORO1A, LIMK2, SYN1, DMTN, KLHL2, MYO1E, MYH2, ITGAM, SELL, NPHS1, FMN2, MYLK3, RAP2B,
TGFB1, SAR1A, ACTR3, ANK1, RAB1B, PPP1R12A, CORO1C, TPM2, ARF3, ROCK1, TMSB10, CXCL12, VILL, TAGLN, TNNT2, MAP2, PALLD, NHERF1, TMOD3, ARPC2, MYO7A, ILK, JUP, FHOD1, TNF,
MAPT, MACF1, SYNPO, RHOB, RAPH1, FYN, DSP, CD2AP, FMNL1, HIP1R, GAS2, TRIOBP, GJA1, TNNT1, SYK, HRAS, CXCL8, SEMA3A, MMP2, LIMA1, PLCG1, EGFR, ARPC5, ALPP, NEBL,
MYO9B, HCK, ALPG, ALPL, CRK, MAP1B, NCKAP1, COTL1, ITPKA, JUN, CLDN1, ITGB3, POMC, MCF2, ACTG2, ITGA2B, ACTA2, ARHGDIA, PPP1R18, C5AR1, MAPK14, COBL, POTEF, MAP4, CLDN7,
MMP9, DIAPH1, ITGB2, ARHGAP1, BCAR1, LYN, INF2, TF, CAPZB, ITGB4, POTEI, ACT, PTPRN2, VCAM1, ARHGAP35, NECTIN1, GSTA4, GSTA2, TMOD2, NCKAP1L, GSTA1, SPTB, PDCL3, PTEN, DBNL,
PTPA, GSTA3, IL1B, TLN1, KNG1, LCK, PTK2, CASP3, CAV1, MYBPC3, GAPDH, ACP3, DAPK3, CDK5, CNN1, LSP1, PARP1, PTPN11, MYH11, ARHGEF2, EVL, MLPH, JMY, ITGB1, RHOQ,
ITGB7, DIAPH2, ITGB8, ITGB6, CTNND1, PFKM, ANXA1, NCKIPSD, CORO1B, SEPTIN5, PTPN3, DST, MYBPC2, HSPB6, ROCK1P1, RAB27A, EDN1, ICAM2, PTPRD, ARF6, DECR1, FARP1, GRB2, SELPLG, PTPN12,
DES, MYO18A, WHAMM, AMOT, WIPF3, GFAP, CCDC88A, KPTN, INSR, FOS, EEF1A1P6, TIAM1, ADD2, ANXA5, MARCKSL1, RAVER1, KRT8, KRT18, TJP2, USH1C, MYH10, FPR1, PSTPIP1, ZHX2, AVP,
VEGFA, DAPP1, FTH1, WASF3, CGN, MAPK8, SELP, HSP90AA1, FTL, CDH23, CD4, BDNF, FGF2, IQGAP2, CTSK, DOCK8, SSH2, CXCR2, MBTPS1, DOCK2, BCR, PAK4, MYH9, LASP1, MYH1,
ITGAL, ROCK2, AQP2, MYOT, SHROOM3, MAPK3, GAS2L3, NECTIN2, MICAL1, CSK, TAGLN3, CAPZA3, ADD1, CALCA, ADD3, EEF1A1, CLMP, NOS3, ADCY2, DAG1, CCN2, PLAU, LMOD2, SYNPO2, MAPKAPK2,
MYL2, CRYAB, RTKN, ERMN, PRKD1, TWF2, SELE, AMOTL2, CSRP3, SPIRE1, CBL, MS4A3, MBP, RHOD, GMFG, ITGA2, ABL2, F2R, DOCK1, CAMK2G, MTSS1, DOCK5, GAS2L1, PTCH1, TRIP10,
FYB1, ARHGAP24, CSN1S1, NPHS2, ARHGEF7, LCP2, ICAM3, HIP1, RAB13, EPS15, MAPK11, CXCR1, MYO3A, BAIAP2L1, CORO7, EPS8L2, MYO1D, NPPA, AMOTL1, CSF1, FABP9, SLA2, MICALL2, GAP43, FGF1,
HSPB1, LAMP1, TP53, CNTN1, APBB1IP, S100A4, SPP1, FRMD7, EEA1, MYO5B, IGF1, SDC2, RHOF, LYZ, PHACTR1, HSPA4, NF2, CPAMD8, CYFIP2, SMAD2, ESAM, CCL2, CLDN5, ARHGAP18, CLEC9A,
NDUFB11, GAN, FMNL3, NRAS, PPP1R14A, LMOD1, RAB3D, TTC9, CCR7, PF4, PPP1CB, SYNE1, AMPH, ANXA6, PLA2G1B, FHOD3, EHBP1, CDKN2A, STARD13, POF1B, TLN2, LRPAP1, CLIC5, LEP, CAPG,
SERPINA4, EPB41L1, HOMER2, PI3, SI, DENND1C, TPM4, HCLS1, ITPKB, PLG, WIPF2, CALCR, CSF2, FMNL2, HMGCR, DAB2, INPPL1, ITGA4, SYP, RCSD1, KRAS, FCGR2A, BRWD1, PARD6A, CD47,
AVIL, SSX2IP, ACTR1A, EEF2, BTK, NCK2, THY1, CNN3, CX3CL1, LAT2, TESK1, MTOR, LAT, HSF4, EFNA2, STAU1, CCND1, GRIA1, JAK2, VWF, DCTN1, SH2D5, PPP2CA, PDLIM4, NES,
PARVG, ABLIM3, SSH3, CLIP1, MRTFA, TYRO3, SHROOM2, KRT19, STAT3, ITGAV, PHACTR4, CD34, FGR, TRIM50, TFRC, CLDN4, MYOM2, RAB35, CDK1, MYO5C, ITPRID2, GRXCR1, CCL3, ANXA8, SDC1,
PSD, ATP5F1D, PTK2B, IRS1, MYO9A, CYFIP1, PPP6C, PPP3CC, NHERF2, CAMP, APC, PPP5C, PLEK2, S100A10, PPP2CB, FNBP4, CRKL, CXCL6, CDK5RAP1, ALYREF, PPP4C, RPS6KB1, CFTR, TRPC6, F11R,
PGK1, SDC4, CCK, EHD2, FKBP15, NPS, THBS1, NCAM1, SEPTIN2, MYOCD, PARVA, PDGFB, AHNAK, BMP2, GPHA2, PCDH15, PPP3CB, GRP, NFATC1, PPEF1, ABL1, F8, CAPN2, FCHSD2, CAPZA2,
CADM1, ACTC1, ATP11A, RELN, CCL21, WHRN, ERBB2, TIMP1, S100A11, CORO2B, TLNRD1, ISL1, SYNE3, PPP3CA, MYO19, HSPA8, GPR174, SHROOM4, ALDOC, CLDN3, CCIN, HGF, INPP5D, CDC42SE1, RAP1A,
ABCC2, CEACAM1, NT5E, CCL19, EPS8L3, MMP14, RASA1, TSPO, PPP1CA, PSMC6, PPP1CC, PCSK9, PKD1P6, TNNI3, LATS1, VPS13A, SYN3, CRYAA, PKD2, LCP1, CDK14, MICAL2, CDC42SE2, GAS2L2, SNORA29,
KAT2B, PPP1R12B, TNS2, KRTAP1-5, FIZ1, PRF1, KRTAP2-1, SOD2, KRTAP2-3, BIN3, RAI14, SORBS1, OCSTAMP, HBA1, ITPR1, ODC1, FNBP1, ESR1, LMO7, TLR4, TNC, MADD, RBSN, SPIRE2, PCLAF,
HBA2, ENO2, CAST, MLC1, KLHL20, ARC, RHPN1, STRIP2, ITGA5, ABLIM1, DLC1, GAS7, KCNAB1, WIPF1, PLEKHA2, PKM, PKLR, MAP4K1, DNM1, ARPC1A, SHANK3, HDAC6, GPHN, NCK1, SPARC,
AFAP1L1, MRC1, MPO, CCR1, ZRANB1, AKAP12, SYN2, IL1A, ARHGEF1, EIF3A, PDLIM3, MYH6, GJB1, ATP6V1C1, IL2, KLHL1, RND1, OCRL, MAPKAPK5, CD79A, IGLC3, KIF23, STX3, ITPR3, ECT2,
CD302, GLB1, RRAS, DGCR6L, GOLPH3, MYO15A, PFDN5, RHOU, EPHA4, PKD1, PTH, PNKD, CASP8, MAPK1, ADGRG3, CTTNBP2, CAMK2B, STRIP1, KRT14, FAT2, ATP12A, IL6, RALB, FRMPD4, GIT2,
ATP4A, FCHSD1, RET, EFS, PRL, PGM5, LAYN, LPO, AATF, SEPTIN6, KBTBD13, PLCD1, FGF7, BAX, MAP4K4, CEACAM6, CDH11, MAPK4, TRPV4, PTGS2
